Organism: Pseudomonas aeruginosa PAO1
Source: Gene Ontology annotations
Aspect: molecular function
Evidence codes: IBA biological aspect of ancestor

Genes annotated directly (1):
- codA: enables, IBA

GO term: isoguanine deaminase activity
Catalysis of the reaction: H+ + H2O + isoguanine = NH4+ + xanthine.
Identifier: GO:0035888
Synonyms: 2-hydroxyadenine deaminase activity; 2-oxoadenine deaminase activity
Parent terms: is a hydrolase activity, acting on carbon-nitrogen (but not peptide) bonds, in cyclic amidines; is a deaminase activity
